# GOBP_MITOCHONDRIAL_LARGE_RIBOSOMAL_SUBUNIT_ASSEMBLY

Organism: Mus musculus
Source: MSigDB 2026.2.Mm, GO biological process

mitochondrial large ribosomal subunit assembly

Members (17):
- Nsun4 (NOL1/NOP2/Sun domain family, member 4)
- Mtg1 (mitochondrial ribosome-associated GTPase 1)
- Mrm2 (mitochondrial rRNA methyltransferase 2)
- Gtpbp6 (GTP binding protein 6 (putative))
- Gtpbp10 (GTP-binding protein 10 (putative))
- Nsun2 (NOL1/NOP2/Sun domain family member 2)
- Ndufab1 (NADH:ubiquinone oxidoreductase subunit AB1)
- Gtpbp8 (GTP-binding protein 8 (putative))
- Fastkd2 (FAST kinase domains 2)
- Dhx30 (DExH-box helicase 30)
- Ddx28 (DEAD box helicase 28)
- Mrm3 (mitochondrial rRNA methyltransferase 3)
- Tufm (Tu translation elongation factor, mitochondrial)
- Mterf4 (mitochondrial transcription termination factor 4)
- Rcc1l (reculator of chromosome condensation 1 like)
- Malsu1 (mitochondrial assembly of ribosomal large subunit 1)
- Mtg2 (mitochondrial ribosome associated GTPase 2)

Exact source: GO:1902775
